# Microtubules

Organism: Homo sapiens
Source: Harmonizome dataset CM4AI U2OS Cell Map Protein Localization Assemblies
Set type: biological term
Association: protein-biological term associations from integrated AP-MS interactions and IF imaging
Measurement: association by data aggregation

Genes (114):
AAMP, ACTR1B, AKR1C1, ANKRD54, APEX2, ARHGEF28, ATOSB, BCAM, BEND7, BIRC2, BTBD10, CAB39, CAMK4, CCDC127, CDK16, CENPE, CHFR, CILK1, CRACDL, CRAT, CRY1, CRYBB3, CSNK1D, CTTNBP2NL, DCTN1,
DKC1, DMXL1, DPY19L3, DTNBP1, EEF1B2, EHD2, EML4, ERP29, ESRRA, FAM111A, FBXL20, FBXO30, GFPT1, GIGYF1, GYS1, HECW1, HERC4, IFT22, IFT43, INO80C, INPP5J, IQCB1, JAZF1, KIAA1671, KIF11,
KIF18A, KIF1B, KIFAP3, KLHL22, KNSTRN, KXD1, LRRC47, MRRF, MUS81, NAP1L1, NECTIN2, NEDD1, NOB1, NUAK1, OFD1, OGDHL, OTUD5, PAGE1, PCP4, PDZD8, PIGU, PLCD1, POLR1A, POLR1E, POLR1G,
POLR2F, PSPC1, RBMS2, RELL1, RPL23A, SACK1D, SEC24A, SKA1, SMARCA5, SPTLC3, SUCO, SYNJ2, SYTL3, SYTL5, TCOF1, THTPA, TIAM2, TIMM13, TMEM177, TMEM25, TMT1B, TNFRSF9, TNKS2, TRAF4, TRIM27,
TRMT112, TSEN15, TUBA4A, TUBB, TUBB2A, TUBB3, UBTF, VGLL4, VPS13C, VPS45, WDR11, WWC2, ZDHHC18, ZNF174
